Organism: Danio rerio
Source: Gene Ontology annotations
Aspect: cellular component
Evidence codes: IBA biological aspect of ancestor; IEA electronic annotation

Genes annotated directly: part of, IEA (6):
grin1a, grin2ab, grin2ba, grin2cb, grin2da, grin2db

Genes annotated directly: part of, IBA; IEA (4):
grin2bb, grin2aa, grin1b, grin2ca

GO term: NMDA selective glutamate receptor complex
An assembly of four or five subunits which form a structure with an extracellular N-terminus and a large loop that together form the ligand binding domain. The C-terminus is intracellular. The ionotropic glutamate receptor complex itself acts as a ligand gated ion channel; on binding glutamate, charged ions pass through a channel in the center of the receptor complex. NMDA receptors are composed of assemblies of NR1 subunits (Figure 3) and NR2 subunits, which can be one of four separate gene products (NR2A-D). Expression of both subunits are required to form functional channels. The glutamate binding domain is formed at the junction of NR1 and NR2 subunits. NMDA receptors are permeable to calcium ions as well as being permeable to other ions. Thus NMDA receptor activation leads to a calcium influx into the post-synaptic cells, a signal thought to be crucial for the induction of NMDA-receptor dependent LTP and LTD.
Identifier: GO:0017146
Synonyms: N-methyl-D-aspartate selective glutamate receptor complex; NMDA-selective glutamate receptor
Parent terms: is a ionotropic glutamate receptor complex
